absent anus
Mus musculus, Mouse Genome Informatics, Mammalian Phenotype annotations of single-gene genotypes

absence of the lower opening of the digestive tract

Identifier: MP:0008999
Synonyms: absent anal opening; absent anal orifice; absent opening of terminal part of digestive tract
Parent terms: is a abnormal anus morphology

Genes whose perturbation gives this phenotype (6):
- Dact1 (dishevelled-binding antagonist of beta-catenin 1): Dact1<tm1.1Bnrc>/Dact1<tm1.1Bnrc> PMID:19701191; Dact1<tm1Yegc>/Dact1<tm1Yegc> PMID:20145239
- Dh (dominant hemimelia): Dh/Dh
- Pcsk5 (proprotein convertase subtilisin/kexin type 5): Pcsk5<vcc>/Pcsk5<vcc> PMID:18519639
- Sestd1 (SEC14 and spectrin domains 1): Sestd1<tm1.1Bnrc>/Sestd1<tm1.1Bnrc> PMID:23696638
- T (brachyury, T-box transcription factor T): T<11J>/T<+>
- Wnt5a (WNT family member 5A): Wnt5a<tm1Amc>/Wnt5a<tm1Amc> PMID:19577771
